Gene set: NEK4 IDG kinase ARCHS4 coexpression
Species: Homo sapiens
Database: Enrichr library ARCHS4 IDG Coexp
Set type: genes whose expression correlates most with the named gene across public RNA-seq samples
Resource: http://amp.pharm.mssm.edu/archs4

Genes (299):
ABHD17AP1, ACACA, ACER2, ACRBP, AGBL5, AHCTF1, AKAP19, AL109923.1, ALMS1, ANAPC1, AP4E1, AQP10, ARHGAP32, ARHGAP5, ARID2, ARPP19, ATG2B, ATR, AZIN1, BAZ1B, BCLAF1, BDP1, BEND2, BIRC6, BLTP1,
CABP5, CANX, CAPRIN1, CARNMT1, CBX5, CCDC112, CCDC117, CCDC14, CCT6A, CD226, CDC14B, CDC25A, CDC6, CDC7, CDK1, CEP192, CEP350, CEP78, CFAP161, CHD2, CHD7, CHD8, CHMP2B, CKAP5, CNOT1,
CPLANE1, CPSF2, CSE1L, CSNK2A1, CTC-550B14.1, CTNNB1, CUL1, CXCR2P1, DCAF16, DCLRE1A, DDX11L1, DDX31, DDX6, DENND4C, DEPDC1, DEPDC1B, DHX9, DICER1, DMXL1, DNAAF3, DNAJC10, DTL, ECT2, EDRF1, EFCAB7,
EIF4B, EIF4G2, EIF4G3, ELOVL6, ENKUR, EP300, EP400, ESCO1, EXO1, FAXDC2, FER, FIGNL1, FKTN, FO538757.2, FRMD3, FUBP1, G3BP1, G3BP2, GART, GEN1, GET1, GFI1B, GINS1, GP1BA, GP6,
GPALPP1, GRTP1, GSTA6P, GTF2H2, GTF2H2C, GTF2H2C_2, GTF3C1, H1-2, H1-6, H2AC11, H2AC12, H2AC20, H2AC21, H2AC6, H2AC7, H2BC11, H2BC12L, H2BC17, H2BC5, H2BC7, H3C10, H4C10P, HEATR1, HECTD1, HERC1,
HLTF, HMGXB4, HNRNPC, HNRNPU, HSPA9, HSPD1, HUWE1, IARS1, ICE1, IFT172, IPO5, ITGB3, KIF11, KIF24, KIF2A, KIF4A, KMT2C, KNTC1, LARP4, LARS1, LARS2, LIMS1, LIN54, LNPK, LRBA,
LRPPRC, LRRC37A16P, LRRC58, LSM12P1, LTN1, MAP3K7CL, MATCAP2, MCM10, MCM4, MED13, MFAP3L, MGA, MIB1, MICU2, MMD, MPHOSPH9, MSH6, MTOR, MTRNR2L1, MTRNR2L10, MTRNR2L12, MTRNR2L6, MTRNR2L8, NAA15, NCAPG2,
NCBP2L, NEIL3, NIFKP3, NSD1, NUCKS1, NUDT21, NUFIP2, NUP133, NUP155, NUP205, NUP43, NUP50, NUP58, OPA1, OR4F13P, OR7E36P, ORC2, PAICS, PANK3, PBRM1, PDS5A, PF4V1, PGRMC1, PHF3, PIK3C2A,
PLCG2, PLLP, POLA1, POLQ, POLR2B, PRKDC, PRPF8, PRR14L, PRSS50, PRUNE1, PSAT1, PSPC1, PTAR1, PTK2, PTPN11, RAD54B, RALGAPA1, RANBP17, RANBP2, RANBP3, RAPGEF6, RBM12, RGPD8, RGS18, RIF1,
RLIM, RMND5A, RNF169, RP11-1180F24.1, RP11-419C5.2, RP11-578F21.9, RRM2, RUFY1, SCGB1C1, SCGB1C2, SELP, SENP1, SF3B3, SH3BGRL2, SHLD2, SHLD2P3, SLC29A4, SLF2, SLMAP, SMARCA5, SMC1A, SP3, SPG11, SRSF1, SSX2IP,
STIL, SUDS3, SUPT16H, SUV39H2, SYNE2, TAF1, TAOK1, TASOR, TASOR2, TBC1D15, TFAM, TMPO, TNPO1, TOB1, TOPBP1, TPR, TREML1, TRIP12, TRMT11, TUBB1, TXLNG, UBA2, UBE3C, UBQLN1, UBR4,
UBR5, UGGT1, URB1, USP24, USP34, USP37, VPS13A, VPS13B, WAPL, WDFY3, WDR36, WDR44, WNT8B, XK, XPOT, ZC3H14, ZGRF1, ZMYM4, ZNF146, ZNF24, ZNF460, ZNF569, ZNF609, ZNF850
